GOBP_POSITIVE_REGULATION_OF_INFLAMMASOME_MEDIATED_SIGNALING_PATHWAY
Mus musculus, MSigDB 2026.2.Mm, GO biological process

positive regulation of inflammasome-mediated signaling pathway

Exact source: GO:0141087

Members (41):
- Abhd17a (abhydrolase domain containing 17A)
- Adcy7 (adenylate cyclase 7)
- Atat1 (alpha tubulin acetyltransferase 1)
- Brcc3 (BRCA1/BRCA2-containing complex, subunit 3)
- Brcc3dc (BRCA1/BRCA2-containing complex, subunit 3, domain containing)
- Btk (Bruton agammaglobulinemia tyrosine kinase)
- Casp1 (caspase 1)
- Casp4 (caspase 4, apoptosis-related cysteine peptidase)
- Casr (calcium-sensing receptor)
- Cd36 (CD36 molecule)
- Csnk1a1 (casein kinase 1, alpha 1)
- Ddx3x (DEAD box helicase 3, X-linked)
- Dhx33 (DEAH-box helicase 33)
- Gbp2 (guanylate binding protein 2)
- Gbp5 (guanylate binding protein 5)
- Gnas (GNAS complex locus)
- Kcnk6 (potassium inwardly-rectifying channel, subfamily K, member 6)
- Lats1 (large tumor suppressor)
- Lats2 (large tumor suppressor 2)
- Mapk8 (mitogen-activated protein kinase 8)
- Marchf5 (membrane associated ring-CH-type finger 5)
- Mark4 (MAP/microtubule affinity regulating kinase 4)
- Mavs (mitochondrial antiviral signaling protein)
- Myd88 (myeloid differentiation primary response gene 88)
- Nek7 (NIMA (never in mitosis gene a)-related expressed kinase 7)
- Nek9 (NIMA (never in mitosis gene a)-related expressed kinase 9)
- Nlrp3 (NLR family, pyrin domain containing 3)
- Or6a2 (olfactory receptor family 6 subfamily A member 2)
- P2rx7 (purinergic receptor P2X, ligand-gated ion channel, 7)
- Plcg2 (phospholipase C, gamma 2)
- Ppp2ca (protein phosphatase 2 (formerly 2A), catalytic subunit, alpha isoform)
- Prkd1 (protein kinase D1)
- Ptpn22 (protein tyrosine phosphatase, non-receptor type 22 (lymphoid))
- Stmp1 (short transmembrane mitochondrial protein 1)
- Tlr4 (toll-like receptor 4)
- Tlr6 (toll-like receptor 6)
- Tlr9 (toll-like receptor 9)
- Trim65 (tripartite motif-containing 65)
- Usp50 (ubiquitin specific peptidase 50)
- Zdhhc1 (zinc finger, DHHC domain containing 1)
- Zdhhc5 (zinc finger, DHHC domain containing 5)
